# Lymphocytes, Blood

Organism: Homo sapiens
Source: singleCellBase
Tissue: Blood

Markers, PMID 32382059 (3):
GNLY, GZMB, PRF1

Markers, PMID 32382059 (1):
- GZMK (granzyme K)

Markers, PMID 32382059 (4):
- FOXP3 (forkhead box P3)
- IL2RA (interleukin 2 receptor subunit alpha)
- LEF1 (lymphoid enhancer binding factor 1)
- SELL (selectin L)

Subtypes: Cytotoxic effector cells; Cytotoxic memory cells; Regulatory cells
Papers: Somatic mTOR mutation in clonally expanded T lymphocytes associated with chronic graft versus host disease
